Gremlin-1 (Gremlin-1)
Therapeutic Target Database, patented-recorded target

Gene: GREM1
Synonyms: Proliferation-inducing gene 2; PIG2; Increased in high glucose protein 2; IHG-2; Down-regulated in Mos-transformed cells protein; DRM; DAND2; DAN domain family member 2; Cysteine knot superfamily 1, BMP antagonist 1; Cell proliferation-inducing gene 2 protein; CKTSF1B1
Function: Down-regulates the BMP4 signaling in a dose-dependent manner. Antagonist of BMP2; inhibits BMP2-mediated differentiation of osteoblasts (in vitro). Acts as inhibitor of monocyte chemotaxis. Can inhibit the growth or viability of normal cells but not transformed cells when is overexpressed. Cytokine that may play an important role during carcinogenesis and metanephric kidney organogenesis, as a BMP antagonist required for early limb outgrowth and patterning in maintaining the FGF4-SHH feedback loop.

Drugs by highest clinical status
Patented: Antibodie derivative 5 (inhibitor)
